Organism: Homo sapiens
Source: Probes & Drugs

Targets (22):
- ADRA2A (adrenoceptor alpha 2A): cellular pActivity 4.58
- ADRA2B (adrenoceptor alpha 2B): biochemical pActivity 5.5
- ADRA2C (adrenoceptor alpha 2C): biochemical pActivity 5.0
- CA1 (carbonic anhydrase 1): biochemical pActivity 5.57
- CA12 (carbonic anhydrase 12): biochemical pActivity 7.62
- CA13 (carbonic anhydrase 13): biochemical pActivity 7.04
- CA14 (carbonic anhydrase 14): biochemical pActivity 6.8
- CA2 (carbonic anhydrase 2): biochemical pActivity 6.39
- CA4 (carbonic anhydrase 4): biochemical pActivity 5.94
- CA5A (carbonic anhydrase 5A): biochemical pActivity 6.16
- CA5B (carbonic anhydrase 5B): biochemical pActivity 7.33
- CA6 (carbonic anhydrase 6): biochemical pActivity 7.19
- CA7 (carbonic anhydrase 7): biochemical pActivity 6.01
- CA9 (carbonic anhydrase 9): biochemical pActivity 7.51
- DRD1 (dopamine receptor D1): biochemical pActivity 7.89
- DRD2 (dopamine receptor D2): antagonist; biochemical pActivity 7.24; drug target
- DRD3 (dopamine receptor D3): biochemical pActivity 8.52
- HRH3 (histamine receptor H3): biochemical pActivity 4.64
- HTR1A (5-hydroxytryptamine receptor 1A): cellular pActivity 5.44
- HTR2A (5-hydroxytryptamine receptor 2A): cellular pActivity 4.62
- KCNH2 (potassium voltage-gated channel subfamily H member 2): biochemical pActivity 5.12
- SLC6A4 (solute carrier family 6 member 4): biochemical pActivity 4.6

Compound: VERALIPRIDE
